# leukoencephalopathy with vanishing white matter 2

Organism: Saccharomyces cerevisiae S288C
Source: Alliance of Genome Resources disease annotations
Evidence codes: IEA electronic annotation

A leukoencephalopathy with vanishing white matter that has material basis in homozygous or compound heterozygous mutation in the EIF2B2 gene on chromosome 14q24.

Associated genes (1):
- GCD7 (translation initiation factor eIF2B subunit beta): implicated via orthology, IEA based on EIF2B2 (Hsa)

Identifier: DOID:0070373
Synonyms: VWM2
Parent terms: is a leukoencephalopathy with vanishing white matter
